Set: PMC9936149-Table 1.docx-0-FOXA1 FOXA1
Species: Homo sapiens
Database: Enrichr library Rummagene transcription factors
Study: PMC9936149
Set type: gene sets mined from supplementary tables of open-access papers
Resource: https://rummagene.com/

Genes (93):
- IL7R (interleukin 7 receptor)
- GNA11 (G protein subunit alpha 11)
- H3C13 (H3 clustered histone 13)
- IGF1 (insulin like growth factor 1)
- GABRA6 (gamma-aminobutyric acid type A receptor subunit alpha6)
- KDM5A (lysine demethylase 5A)
- FOXL2 (forkhead box L2)
- HNF1A (HNF1 homeobox A)
- GLI1 (GLI family zinc finger 1)
- FUBP1 (far upstream element binding protein 1)
- GSTA3 (glutathione S-transferase alpha 3)
- KEAP1 (kelch like ECH associated protein 1)
- GATA4 (GATA binding protein 4)
- H2BC5 (H2B clustered histone 5)
- HSD3B1 (hydroxy-delta-5-steroid dehydrogenase, 3 beta- and steroid delta-isomerase 1)
- HDAC4 (histone deacetylase 4)
- GATA6 (GATA binding protein 6)
- JAK2 (Janus kinase 2)
- GPS2 (G protein pathway suppressor 2)
- JAK3 (Janus kinase 3)
- GATA1 (GATA binding protein 1)
- IGF2R (insulin like growth factor 2 receptor)
- INPP4A (inositol polyphosphate-4-phosphatase type I A)
- HDAC2 (histone deacetylase 2)
- ID3 (inhibitor of DNA binding 3)
- GRB2 (growth factor receptor bound protein 2)
- KIT (KIT proto-oncogene, receptor tyrosine kinase)
- IKZF1 (IKAROS family zinc finger 1)
- IFNGR1 (interferon gamma receptor 1)
- GLI2 (GLI family zinc finger 2)
- IDH1 (isocitrate dehydrogenase (NADP(+)) 1)
- IRS2 (insulin receptor substrate 2)
- FOXO1 (forkhead box O1)
- HDAC3 (histone deacetylase 3)
- HOXB13 (homeobox B13)
- GRM3 (glutamate metabotropic receptor 3)
- KAT6A (lysine acetyltransferase 6A)
- H3-5 (H3.5 histone)
- HSP90AA1 (heat shock protein 90 alpha family class A member 1)
- FOXA2 (forkhead box A2)
- H1-2 (H1.2 linker histone, cluster member)
- INHBA (inhibin subunit beta A)
- HDAC6 (histone deacetylase 6)
- GREM1 (gremlin 1, DAN family BMP antagonist)
- GPC3 (glypican 3)
- HSD3B2 (hydroxy-delta-5-steroid dehydrogenase, 3 beta- and steroid delta-isomerase 2)
- GATA2 (GATA binding protein 2)
- GATA3 (GATA binding protein 3)
- KDM5C (lysine demethylase 5C)
- IGF2 (insulin like growth factor 2)
- FRS2 (fibroblast growth factor receptor substrate 2)
- GNAQ (G protein subunit alpha q)
- GNAS (GNAS complex locus)
- KLF4 (KLF transcription factor 4)
- IRF2 (interferon regulatory factor 2)
- KEL (Kell metallo-endopeptidase (Kell blood group))
- INSR (insulin receptor)
- H3C15 (H3 clustered histone 15)
- KMT2A (lysine methyltransferase 2A)
- HGF (hepatocyte growth factor)
- GRIN2A (glutamate ionotropic receptor NMDA type subunit 2A)
- H3C2 (H3 clustered histone 2)
- INPP4B (inositol polyphosphate-4-phosphatase type II B)
- GOPC (golgi associated PDZ and coiled-coil motif containing)
- ICOSLG (inducible T cell costimulator ligand)
- H3C14 (H3 clustered histone 14)
- GNA13 (G protein subunit alpha 13)
- KDR (kinase insert domain receptor)
- ADGRA2 (adhesion G protein-coupled receptor A2)
- KDM6A (lysine demethylase 6A)
- HDAC1 (histone deacetylase 1)
- GSTA2 (glutathione S-transferase alpha 2)
- IL10 (interleukin 10)
- H3-3A (H3.3 histone A)
- INPPL1 (inositol polyphosphate phosphatase like 1)
- IKBKE (inhibitor of nuclear factor kappa B kinase subunit epsilon)
- HDAC8 (histone deacetylase 8)
- JUN (Jun proto-oncogene, AP-1 transcription factor subunit)
- FOXP1 (forkhead box P1)
- JAK1 (Janus kinase 1)
- GSTA1 (glutathione S-transferase alpha 1)
- IRS1 (insulin receptor substrate 1)
- IGF1R (insulin like growth factor 1 receptor)
- INHA (inhibin subunit alpha)
- GSTA5 (glutathione S-transferase alpha 5)
- IDH2 (isocitrate dehydrogenase (NADP(+)) 2)
- GSK3B (glycogen synthase kinase 3 beta)
- GID4 (GID complex subunit 4 homolog)
- FYN (FYN proto-oncogene, Src family tyrosine kinase)
- HSP90AA4P (heat shock protein 90 alpha family class A member 4, pseudogene)
- HRAS (HRas proto-oncogene, GTPase)
- KLHL6 (kelch like family member 6)
- IRF4 (interferon regulatory factor 4)
